Relations of Homo sapiens C18orf54 in MSigDB transcription factor motif sets, through Pathway Commons

C18orf54 has its expression controlled by ATF3.